# mmu-miR-486a-3p

Organism: Mus musculus
Source: DIANA-TarBase v9

Targets supported by HITS-CLIP (45):
Acads, Alg6, Atp11a, Bltp2, Cbl, Cct7, Chd4, Chd7, Clasp1, Cpd, Dalrd3, Ddx27, Flnc, Gabarap, Gm20683, Gm44503, Gtpbp1, Heg1, Larp1, Lpar3, Lrig2, Med8, Mios, Myom1, Nmt2,
Ppp1r13b, Prpf8, Ptpn3, Rhbdl1, Rragd, Sdhaf4, Sharpin, Slc44a1, Srp54c, Syde2, Syf2, Syne1, Tns1, Trim35, Uba3, Ucp3, Usp33, Uty, Vps36, Wac
